Organism: Caenorhabditis elegans
Source: Alliance of Genome Resources disease annotations
Evidence codes: IEA electronic annotation

Associated genes (1):
- sta-1 (Signal transducer and activator of transcription 1): marker via orthology, IEA based on STAT3 (Hsa)

Disease: Churg-Strauss syndrome
A vasculitits that is systemic vasculitis realized as blood vessel inflammation and has symptom asthma along with hay fever, rash and gastrointestinal bleeding.
Identifier: DOID:3049
Synonyms: allergic angiitis; Allergic Angiitis and Granulomatosis; Allergic Granulomatosis; allergic granulomatosis angiitis; Allergic Granulomatous and Angiitis; Allergic Granulomatous Angiitis
Parent terms: is a Granuloma; is a Anti-Neutrophil Cytoplasmic Antibody-Associated Vasculitis
